presynaptic membrane assembly (GO:0097105)
Homo sapiens, miEAA, GO Annotations indirect mature

microRNAs (290):
hsa-miR-6883-5p, hsa-miR-942-5p, hsa-miR-1-3p, hsa-miR-1237-3p, hsa-miR-5703, hsa-miR-519d-3p, hsa-miR-6873-3p, hsa-miR-1324, hsa-miR-6867-5p, hsa-miR-362-3p, hsa-miR-6809-3p, hsa-miR-182-5p, hsa-miR-502-3p, hsa-miR-5003-3p, hsa-miR-6843-3p, hsa-miR-3150b-3p, hsa-miR-548av-3p, hsa-miR-20a-5p, hsa-miR-718, hsa-miR-105-5p, hsa-miR-5580-3p, hsa-miR-18a-5p, hsa-miR-744-3p, hsa-miR-1251-3p, hsa-miR-550b-3p,
hsa-miR-425-5p, hsa-miR-23a-3p, hsa-miR-6134, hsa-miR-1287-5p, hsa-miR-6842-3p, hsa-miR-519a-3p, hsa-miR-548h-3p, hsa-miR-518c-3p, hsa-miR-106b-5p, hsa-miR-203b-5p, hsa-miR-4688, hsa-miR-5197-5p, hsa-miR-142-5p, hsa-miR-8076, hsa-miR-376a-5p, hsa-miR-6731-5p, hsa-miR-4505, hsa-miR-5011-3p, hsa-miR-646, hsa-miR-497-5p, hsa-miR-22-3p, hsa-miR-494-3p, hsa-miR-190b-5p, hsa-miR-6129, hsa-miR-23c,
hsa-miR-6831-3p, hsa-miR-26a-2-3p, hsa-miR-92a-1-5p, hsa-miR-103a-3p, hsa-miR-520d-5p, hsa-miR-3689d, hsa-miR-320a-3p, hsa-miR-7704, hsa-miR-6825-5p, hsa-miR-4685-5p, hsa-miR-20a-3p, hsa-miR-588, hsa-miR-329-3p, hsa-miR-4524a-5p, hsa-miR-222-3p, hsa-miR-223-5p, hsa-miR-3652, hsa-miR-1238-3p, hsa-miR-6848-3p, hsa-miR-151a-5p, hsa-miR-135a-5p, hsa-miR-25-3p, hsa-miR-6890-5p, hsa-miR-4701-5p, hsa-miR-29a-5p,
hsa-miR-129-2-3p, hsa-miR-520a-5p, hsa-miR-6858-5p, hsa-miR-106b-3p, hsa-miR-7106-5p, hsa-miR-29c-3p, hsa-miR-19a-3p, hsa-miR-32-5p, hsa-miR-26b-5p, hsa-miR-4710, hsa-miR-139-3p, hsa-miR-6083, hsa-miR-374b-3p, hsa-miR-8485, hsa-miR-6886-3p, hsa-miR-23b-3p, hsa-miR-153-3p, hsa-miR-181c-5p, hsa-miR-6838-5p, hsa-miR-4328, hsa-miR-4516, hsa-miR-3161, hsa-miR-3163, hsa-miR-765, hsa-miR-130b-3p,
hsa-miR-486-5p, hsa-miR-6512-5p, hsa-miR-195-5p, hsa-miR-5787, hsa-miR-6826-5p, hsa-miR-6501-3p, hsa-miR-4689, hsa-miR-100-3p, hsa-miR-301b-3p, hsa-miR-130a-5p, hsa-miR-4446-5p, hsa-miR-5011-5p, hsa-miR-607, hsa-miR-7-2-3p, hsa-miR-627-3p, hsa-miR-17-5p, hsa-miR-543, hsa-miR-3179, hsa-miR-200c-5p, hsa-miR-181a-5p, hsa-miR-7108-5p, hsa-miR-511-3p, hsa-miR-6840-5p, hsa-miR-106a-5p, hsa-miR-3671,
hsa-miR-193b-3p, hsa-miR-3911, hsa-miR-193a-3p, hsa-miR-7111-5p, hsa-miR-652-5p, hsa-miR-6130, hsa-miR-378a-3p, hsa-miR-4653-3p, hsa-miR-6133, hsa-miR-539-5p, hsa-miR-6770-5p, hsa-miR-424-5p, hsa-miR-34a-3p, hsa-miR-4705, hsa-miR-217-5p, hsa-miR-548z, hsa-miR-494-5p, hsa-miR-891b, hsa-miR-6758-3p, hsa-miR-6074, hsa-miR-323a-3p, hsa-miR-214-3p, hsa-miR-8085, hsa-miR-4446-3p, hsa-miR-4797-5p,
hsa-miR-10a-5p, hsa-miR-6870-5p, hsa-miR-92b-3p, hsa-miR-6504-3p, hsa-miR-152-3p, hsa-miR-216a-5p, hsa-miR-15b-5p, hsa-miR-4430, hsa-miR-7853-5p, hsa-miR-6128, hsa-miR-147a, hsa-miR-141-3p, hsa-miR-205-5p, hsa-miR-31-3p, hsa-miR-4723-5p, hsa-miR-377-3p, hsa-miR-6718-5p, hsa-miR-4791, hsa-miR-429, hsa-miR-3679-3p, hsa-miR-6127, hsa-miR-6837-5p, hsa-miR-382-3p, hsa-miR-525-5p, hsa-miR-638,
hsa-miR-644a, hsa-miR-503-5p, hsa-miR-6794-5p, hsa-miR-197-3p, hsa-miR-124-3p, hsa-miR-548d-3p, hsa-miR-492, hsa-miR-155-5p, hsa-miR-7856-5p, hsa-miR-6785-5p, hsa-miR-4434, hsa-miR-5698, hsa-miR-4666b, hsa-miR-340-5p, hsa-miR-519c-3p, hsa-miR-107, hsa-miR-181b-5p, hsa-miR-3654, hsa-miR-29a-3p, hsa-miR-6817-3p, hsa-miR-1249-5p, hsa-miR-6851-5p, hsa-miR-335-5p, hsa-miR-1250-3p, hsa-miR-21-3p,
hsa-miR-200a-5p, hsa-miR-93-5p, hsa-miR-5189-5p, hsa-miR-200c-3p, hsa-miR-370-5p, hsa-miR-3924, hsa-miR-603, hsa-miR-4272, hsa-miR-148b-3p, hsa-miR-548bb-3p, hsa-miR-122-5p, hsa-miR-7-1-3p, hsa-miR-301a-5p, hsa-miR-3154, hsa-miR-4524b-5p, hsa-miR-4711-3p, hsa-miR-128-3p, hsa-miR-548as-3p, hsa-miR-4307, hsa-miR-6768-5p, hsa-miR-3180-5p, hsa-miR-4728-5p, hsa-miR-6760-5p, hsa-miR-29b-3p, hsa-miR-8066,
hsa-miR-17-3p, hsa-miR-1243, hsa-miR-132-5p, hsa-miR-26a-1-3p, hsa-miR-3941, hsa-miR-301a-3p, hsa-miR-92a-3p, hsa-miR-155-3p, hsa-miR-7113-5p, hsa-miR-501-3p, hsa-miR-3158-3p, hsa-miR-4753-3p, hsa-miR-599, hsa-miR-19b-3p, hsa-miR-6507-5p, hsa-miR-144-3p, hsa-miR-6743-5p, hsa-miR-10b-5p, hsa-miR-1246, hsa-miR-16-5p, hsa-miR-663b, hsa-miR-382-5p, hsa-miR-615-5p, hsa-miR-302a-3p, hsa-miR-3144-3p,
hsa-miR-889-5p, hsa-miR-153-5p, hsa-miR-15a-5p, hsa-miR-7855-5p, hsa-miR-200a-3p, hsa-miR-21-5p, hsa-miR-5583-3p, hsa-miR-524-5p, hsa-miR-4279, hsa-miR-1277-5p, hsa-miR-4510, hsa-miR-5187-3p, hsa-miR-130a-3p, hsa-miR-7110-3p, hsa-miR-20b-5p, hsa-miR-2681-3p, hsa-miR-149-3p, hsa-miR-3658, hsa-miR-3201, hsa-miR-548ac, hsa-miR-3913-3p, hsa-miR-130b-5p, hsa-miR-129-1-3p, hsa-miR-1248, hsa-miR-6833-3p,
hsa-miR-5088-5p, hsa-miR-574-5p, hsa-miR-4716-3p, hsa-miR-200b-3p, hsa-miR-6797-5p, hsa-miR-4784, hsa-miR-221-3p, hsa-miR-15b-3p, hsa-miR-670-3p, hsa-miR-216b-3p, hsa-miR-6798-5p, hsa-miR-26a-5p, hsa-miR-4768-5p, hsa-miR-106a-3p, hsa-miR-190a-3p
